Phenotype: pronephric duct development
Species: Danio rerio
Database: ZFIN single-gene phenotypes, by affected structure or process
Description: The process whose specific outcome is the progression of the pronephric duct over time, from its formation to the mature structure. The pronephric duct collects the filtrate from the pronephric tubules and opens to the exterior of the pronephric kidney.
Identifier: GO:0039022
Parent terms: is a nephric duct development; part of pronephros development
Child terms with annotated genes: pronephric duct morphogenesis (3)
Aspect: biological process

Genes whose perturbation gives this phenotype (2):
- aldh1a2 (aldehyde dehydrogenase 1 family, member A2): (delayed) aldh1a2<nz15/nz15> (TU) ZDB-PUB-110719-34
- cdh17 (cadherin 17, LI cadherin (liver-intestine)): (process quality) WT + MO1-cdh17 ZDB-PUB-020618-7; (process quality) WT + MO2-cdh17 ZDB-PUB-020618-7

Further genes annotated to more specific terms (3):
- llgl2 (LLGL scribble cell polarity complex component 2)
- stx16 (syntaxin 16)
- yap1 (Yes1 associated transcriptional regulator)
